GO term: 2-oxoglutarate metabolic process
Species: Candida albicans SC5314
Database: Gene Ontology annotations
Description: The chemical reactions and pathways involving oxoglutarate, the dianion of 2-oxoglutaric acid. It is a key constituent of the TCA cycle and a key intermediate in amino-acid metabolism.
Identifier: GO:0006103
Synonyms: 2-ketoglutarate metabolic process; 2-ketoglutarate metabolism; 2-oxoglutarate metabolism; alpha-ketoglutarate metabolic process; alpha-ketoglutarate metabolism; alpha-oxoglutarate metabolic process
Parent terms: is a dicarboxylic acid metabolic process
Aspect: biological process
Evidence codes: IBA biological aspect of ancestor

Genes annotated directly (2):
- CAALFM_C502190CA (mitochondrial 37S ribosomal protein YMR31): involved in, IBA
- LPD1 (dihydrolipoyl dehydrogenase): involved in, IBA
